fascia
Homo sapiens, miEAA, TissueAtlas mature

microRNAs (876):
hsa-miR-4514, hsa-miR-449b-3p, hsa-miR-4508, hsa-miR-5195-3p, hsa-miR-6507-5p, hsa-let-7c-5p, hsa-miR-4639-3p, hsa-miR-576-5p, hsa-miR-4709-3p, hsa-miR-1299, hsa-miR-21-5p, hsa-miR-144-3p, hsa-miR-3610, hsa-miR-4470, hsa-miR-4270, hsa-miR-1294, hsa-miR-223-3p, hsa-miR-454-3p, hsa-miR-4769-3p, hsa-miR-4257, hsa-miR-570-3p, hsa-miR-425-5p, hsa-miR-345-3p, hsa-miR-4650-5p, hsa-miR-6511a-3p,
hsa-miR-3162-5p, hsa-miR-6075, hsa-miR-214-5p, hsa-miR-3614-5p, hsa-miR-3925-5p, hsa-miR-29b-1-5p, hsa-miR-520h, hsa-miR-3617-3p, hsa-let-7a-5p, hsa-miR-193b-3p, hsa-miR-520c-3p, hsa-miR-3682-3p, hsa-miR-4324, hsa-miR-4290, hsa-miR-2392, hsa-miR-602, hsa-miR-3155b, hsa-miR-3679-3p, hsa-miR-196a-5p, hsa-miR-143-3p, hsa-miR-548t-5p, hsa-miR-4739, hsa-miR-4507, hsa-let-7f-5p, hsa-miR-563,
hsa-miR-29c-3p, hsa-miR-422a, hsa-miR-575, hsa-miR-6084, hsa-miR-4465, hsa-miR-125b-2-3p, hsa-miR-500a-3p, hsa-miR-4530, hsa-miR-4740-3p, hsa-miR-4486, hsa-miR-4695-5p, hsa-miR-3174, hsa-miR-5010-5p, hsa-miR-3689a-5p, hsa-miR-28-3p, hsa-miR-2276-3p, hsa-miR-4697-5p, hsa-miR-876-5p, hsa-miR-3135b, hsa-miR-376c-3p, hsa-miR-1208, hsa-miR-3605-3p, hsa-miR-4299, hsa-miR-4428, hsa-miR-4294,
hsa-miR-181d-5p, hsa-miR-1204, hsa-miR-1237-3p, hsa-miR-548a-5p, hsa-miR-4682, hsa-miR-1207-5p, hsa-miR-1909-5p, hsa-miR-526b-5p, hsa-miR-5584-3p, hsa-miR-4707-5p, hsa-miR-424-5p, hsa-miR-3147, hsa-miR-514b-5p, hsa-miR-4444, hsa-miR-5581-5p, hsa-miR-3160-5p, hsa-miR-622, hsa-miR-1267, hsa-miR-3190-5p, hsa-miR-4487, hsa-miR-3198, hsa-let-7f-1-3p, hsa-miR-574-3p, hsa-miR-373-3p, hsa-miR-135a-3p,
hsa-miR-202-5p, hsa-miR-4531, hsa-miR-4433a-3p, hsa-miR-196b-5p, hsa-miR-4636, hsa-miR-484, hsa-miR-30e-5p, hsa-miR-3613-5p, hsa-miR-378f, hsa-miR-2053, hsa-miR-4699-3p, hsa-miR-550a-5p, hsa-miR-130b-5p, hsa-miR-6717-5p, hsa-miR-1306-3p, hsa-miR-452-5p, hsa-miR-636, hsa-miR-5196-5p, hsa-miR-548g-3p, hsa-miR-4646-3p, hsa-miR-5584-5p, hsa-miR-23a-5p, hsa-miR-583, hsa-miR-760, hsa-miR-769-5p,
hsa-miR-3154, hsa-miR-21-3p, hsa-miR-4689, hsa-miR-4672, hsa-miR-609, hsa-miR-4644, hsa-miR-107, hsa-miR-3652, hsa-miR-518d-3p, hsa-miR-518a-5p, hsa-miR-186-3p, hsa-miR-518e-5p, hsa-let-7f-2-3p, hsa-miR-4436b-5p, hsa-miR-502-3p, hsa-miR-4728-5p, hsa-miR-4455, hsa-miR-584-5p, hsa-miR-5006-5p, hsa-miR-4499, hsa-miR-4716-3p, hsa-miR-6069, hsa-miR-432-5p, hsa-miR-377-3p, hsa-miR-1915-3p,
hsa-miR-338-5p, hsa-miR-1539, hsa-miR-939-3p, hsa-miR-424-3p, hsa-miR-502-5p, hsa-miR-10a-5p, hsa-miR-106b-5p, hsa-miR-6127, hsa-miR-331-3p, hsa-miR-4716-5p, hsa-miR-3141, hsa-miR-1295a, hsa-miR-198, hsa-miR-6724-5p, hsa-miR-3926, hsa-miR-513a-5p, hsa-miR-26b-3p, hsa-miR-718, hsa-miR-513a-3p, hsa-miR-4481, hsa-miR-425-3p, hsa-miR-1307-5p, hsa-miR-224-5p, hsa-miR-451a, hsa-miR-1183,
hsa-miR-370-3p, hsa-miR-885-5p, hsa-miR-4710, hsa-miR-23b-3p, hsa-miR-1264, hsa-miR-4534, hsa-miR-4488, hsa-miR-5708, hsa-miR-1227-5p, hsa-miR-4304, hsa-miR-100-5p, hsa-miR-3925-3p, hsa-miR-548f-3p, hsa-miR-382-5p, hsa-miR-30b-5p, hsa-miR-937-5p, hsa-miR-664b-3p, hsa-miR-664a-5p, hsa-miR-148b-3p, hsa-let-7e-3p, hsa-miR-5587-5p, hsa-miR-4698, hsa-miR-500a-5p, hsa-miR-4665-5p, hsa-miR-4638-5p,
hsa-miR-4654, hsa-miR-520b-3p, hsa-miR-30c-2-3p, hsa-miR-362-3p, hsa-miR-197-3p, hsa-miR-4669, hsa-miR-98-3p, hsa-miR-3917, hsa-miR-1275, hsa-miR-5003-3p, hsa-miR-887-3p, hsa-miR-4436b-3p, hsa-miR-519e-3p, hsa-miR-6716-5p, hsa-miR-3927-5p, hsa-miR-150-5p, hsa-miR-4758-5p, hsa-miR-6509-5p, hsa-miR-1247-3p, hsa-miR-376c-5p, hsa-miR-454-5p, hsa-miR-3682-5p, hsa-miR-1185-5p, hsa-miR-129-5p, hsa-miR-711,
hsa-miR-4456, hsa-miR-1538, hsa-miR-342-3p, hsa-miR-151a-3p, hsa-miR-32-3p, hsa-miR-212-3p, hsa-miR-4665-3p, hsa-miR-4443, hsa-miR-4712-5p, hsa-miR-3617-5p, hsa-miR-361-5p, hsa-miR-548am-5p, hsa-miR-4261, hsa-miR-548aj-3p, hsa-miR-4747-5p, hsa-miR-4775, hsa-miR-548aq-5p, hsa-miR-4745-5p, hsa-miR-660-5p, hsa-miR-652-5p, hsa-miR-149-5p, hsa-miR-3667-5p, hsa-miR-936, hsa-miR-5701, hsa-miR-6500-3p,
hsa-miR-4793-5p, hsa-miR-520f-3p, hsa-miR-526b-3p, hsa-miR-18b-3p, hsa-miR-1228-5p, hsa-miR-365a-5p, hsa-miR-944, hsa-let-7b-3p, hsa-miR-193a-5p, hsa-miR-4634, hsa-miR-4753-3p, hsa-miR-378c, hsa-miR-2861, hsa-miR-548n, hsa-miR-5001-5p, hsa-miR-519d-3p, hsa-miR-3125, hsa-miR-320c, hsa-miR-4462, hsa-miR-374c-3p, hsa-miR-98-5p, hsa-miR-937-3p, hsa-miR-4300, hsa-miR-3689f, hsa-miR-572,
hsa-miR-670-5p, hsa-miR-340-3p, hsa-miR-188-5p, hsa-miR-892b, hsa-miR-376a-3p, hsa-miR-30a-5p, hsa-miR-99b-3p, hsa-miR-634, hsa-miR-548x-3p, hsa-miR-499a-5p, hsa-miR-4633-5p, hsa-miR-3937, hsa-miR-6090, hsa-miR-4701-3p, hsa-miR-494-3p, hsa-miR-1273c, hsa-miR-4640-5p, hsa-miR-5739, hsa-miR-29b-3p, hsa-miR-129-1-3p, hsa-miR-4640-3p, hsa-miR-4664-3p, hsa-miR-615-3p, hsa-miR-629-5p, hsa-miR-630,
hsa-miR-103a-3p, hsa-miR-1224-5p, hsa-miR-145-5p, hsa-miR-1260a, hsa-miR-924, hsa-miR-365a-3p, hsa-miR-4307, hsa-miR-184, hsa-miR-5090, hsa-miR-127-3p, hsa-miR-99b-5p, hsa-miR-3190-3p, hsa-miR-4421, hsa-miR-155-5p, hsa-miR-4538, hsa-miR-4671-3p, hsa-miR-4768-3p, hsa-miR-1470, hsa-miR-4511, hsa-miR-27b-3p, hsa-miR-7-5p, hsa-miR-129-2-3p, hsa-miR-1236-5p, hsa-miR-4476, hsa-miR-6508-5p,
hsa-miR-595, hsa-miR-4687-3p, hsa-miR-1229-3p, hsa-miR-191-3p, hsa-miR-764, hsa-miR-3173-5p, hsa-miR-4259, hsa-miR-136-5p, hsa-miR-1305, hsa-miR-26a-2-3p, hsa-miR-4281, hsa-miR-4674, hsa-miR-126-3p, hsa-miR-642a-3p, hsa-miR-4515, hsa-miR-5189-5p, hsa-miR-218-5p, hsa-miR-548ae-3p, hsa-miR-3195, hsa-miR-769-3p, hsa-miR-519e-5p, hsa-miR-4505, hsa-miR-6068, hsa-miR-762, hsa-miR-302a-3p,
hsa-miR-3663-3p, hsa-miR-1238-5p, hsa-miR-624-5p, hsa-miR-4430, hsa-miR-4298, hsa-miR-152-3p, hsa-miR-193a-3p, hsa-miR-656-3p, hsa-miR-450b-5p, hsa-miR-4655-5p, hsa-miR-518a-3p, hsa-miR-3945, hsa-miR-3622b-5p, hsa-miR-665, hsa-miR-133b, hsa-miR-3680-3p, hsa-miR-4291, hsa-miR-4793-3p, hsa-miR-4271, hsa-miR-623, hsa-miR-371a-3p, hsa-miR-5583-5p, hsa-miR-4483, hsa-miR-4701-5p, hsa-miR-3186-3p,
hsa-miR-335-3p, hsa-miR-3609, hsa-miR-4741, hsa-miR-329-3p, hsa-miR-4441, hsa-miR-4645-3p, hsa-miR-550b-2-5p, hsa-miR-1268b, hsa-miR-4433a-5p, hsa-miR-214-3p, hsa-miR-6511b-5p, hsa-miR-381-3p, hsa-miR-125b-5p, hsa-miR-521, hsa-miR-15b-5p, hsa-miR-222-3p, hsa-miR-6130, hsa-miR-148a-3p, hsa-miR-6716-3p, hsa-miR-374a-5p, hsa-miR-143-5p, hsa-miR-16-5p, hsa-miR-23c, hsa-miR-4502, hsa-miR-4484,
hsa-miR-3121-5p, hsa-miR-671-5p, hsa-miR-1233-5p, hsa-miR-211-3p, hsa-miR-4731-3p, hsa-miR-548m, hsa-miR-6507-3p, hsa-miR-376a-5p, hsa-miR-4485-3p, hsa-miR-3934-3p, hsa-miR-3193, hsa-miR-520g-3p, hsa-miR-1260b, hsa-miR-19a-3p, hsa-miR-5684, hsa-miR-1587, hsa-let-7b-5p, hsa-miR-4727-3p, hsa-miR-3156-5p, hsa-miR-1182, hsa-miR-3185, hsa-miR-4516, hsa-miR-508-5p, hsa-miR-1471, hsa-miR-2467-3p,
hsa-miR-92a-3p, hsa-miR-625-3p, hsa-miR-3180-3p, hsa-miR-1303, hsa-miR-4472, hsa-let-7d-3p, hsa-miR-4496, hsa-miR-6074, hsa-miR-545-3p, hsa-miR-486-5p, hsa-miR-4728-3p, hsa-miR-1226-5p, hsa-miR-4657, hsa-miR-324-3p, hsa-miR-6510-5p, hsa-miR-4460, hsa-miR-20b-5p, hsa-miR-320d, hsa-miR-140-5p, hsa-miR-4314, hsa-miR-17-5p, hsa-miR-142-3p, hsa-miR-548aa, hsa-miR-4493, hsa-miR-6085,
hsa-miR-29a-5p, hsa-miR-6076, hsa-miR-29a-3p, hsa-miR-296-5p, hsa-miR-1228-3p, hsa-miR-139-5p, hsa-miR-1255b-2-3p, hsa-miR-378i, hsa-miR-6131, hsa-miR-30c-1-3p, hsa-miR-15a-5p, hsa-miR-3605-5p, hsa-miR-3189-3p, hsa-miR-1185-2-3p, hsa-miR-610, hsa-miR-3934-5p, hsa-miR-491-3p, hsa-miR-3132, hsa-miR-663b, hsa-miR-3679-5p, hsa-miR-3621, hsa-miR-939-5p, hsa-miR-19b-3p, hsa-miR-485-3p, hsa-miR-3137,
hsa-miR-3148, hsa-miR-654-3p, hsa-miR-520e-3p, hsa-miR-28-5p, hsa-miR-4763-3p, hsa-miR-4269, hsa-miR-320b, hsa-miR-423-3p, hsa-miR-5010-3p, hsa-miR-20a-5p, hsa-miR-6511b-3p, hsa-miR-4286, hsa-miR-892a, hsa-let-7i-5p, hsa-miR-483-3p, hsa-miR-3713, hsa-miR-1285-5p, hsa-miR-3606-3p, hsa-miR-122b-3p, hsa-miR-1229-5p, hsa-miR-874-3p, hsa-miR-5703, hsa-miR-548d-5p, hsa-miR-26a-5p, hsa-miR-5187-5p,
hsa-miR-5580-3p, hsa-miR-3184-3p, hsa-miR-374b-5p, hsa-miR-4513, hsa-miR-3127-5p, hsa-miR-101-3p, hsa-miR-5571-5p, hsa-miR-4253, hsa-miR-1181, hsa-miR-181c-5p, hsa-miR-4260, hsa-miR-4746-5p, hsa-miR-4310, hsa-miR-520a-3p, hsa-miR-5685, hsa-miR-4717-3p, hsa-miR-3666, hsa-miR-451b, hsa-miR-5008-5p, hsa-miR-154-5p, hsa-miR-369-3p, hsa-miR-4322, hsa-miR-574-5p, hsa-miR-4422, hsa-miR-4648,
hsa-miR-1227-3p, hsa-miR-4688, hsa-miR-99a-5p, hsa-miR-548ap-5p, hsa-miR-181b-5p, hsa-miR-4800-5p, hsa-miR-505-3p, hsa-miR-22-3p, hsa-miR-15b-3p, hsa-miR-1180-3p, hsa-miR-501-3p, hsa-miR-3138, hsa-miR-3180-5p, hsa-miR-345-5p, hsa-miR-3692-5p, hsa-miR-378d, hsa-miR-328-3p, hsa-miR-190a-5p, hsa-miR-4282, hsa-miR-4535, hsa-miR-125a-3p, hsa-miR-4748, hsa-miR-1288-3p, hsa-miR-6512-5p, hsa-miR-4506,
hsa-miR-6515-3p, hsa-miR-3620-5p, hsa-miR-4769-5p, hsa-miR-30d-5p, hsa-miR-206, hsa-miR-1179, hsa-miR-4773, hsa-miR-4700-3p, hsa-miR-4756-3p, hsa-miR-6133, hsa-miR-4466, hsa-miR-135a-5p, hsa-miR-151b, hsa-miR-132-5p, hsa-miR-551b-5p, hsa-miR-1304-3p, hsa-miR-2116-3p, hsa-miR-3131, hsa-miR-4423-5p, hsa-miR-4726-5p, hsa-miR-4313, hsa-miR-4740-5p, hsa-miR-4450, hsa-miR-3960, hsa-miR-550a-3-5p,
hsa-miR-381-5p, hsa-miR-423-5p, hsa-miR-149-3p, hsa-miR-4539, hsa-miR-548b-3p, hsa-miR-638, hsa-miR-3163, hsa-miR-4694-5p, hsa-miR-664a-3p, hsa-miR-3940-5p, hsa-miR-3648, hsa-miR-4749-5p, hsa-miR-199a-5p, hsa-miR-4725-3p, hsa-miR-3923, hsa-miR-6126, hsa-miR-648, hsa-miR-4519, hsa-miR-371b-5p, hsa-miR-2277-3p, hsa-let-7a-3p, hsa-miR-146a-5p, hsa-miR-483-5p, hsa-miR-3935, hsa-miR-140-3p,
hsa-miR-4776-5p, hsa-miR-1287-5p, hsa-miR-6165, hsa-miR-4482-3p, hsa-miR-548ap-3p, hsa-miR-26b-5p, hsa-miR-767-3p, hsa-miR-3150b-5p, hsa-miR-16-2-3p, hsa-miR-4668-3p, hsa-miR-1234-3p, hsa-miR-1282, hsa-miR-23b-5p, hsa-miR-4660, hsa-miR-2278, hsa-miR-601, hsa-miR-197-5p, hsa-miR-5787, hsa-miR-1469, hsa-miR-302c-3p, hsa-miR-181a-3p, hsa-miR-940, hsa-miR-5585-3p, hsa-miR-135b-5p, hsa-miR-4311,
hsa-miR-4733-5p, hsa-miR-3171, hsa-miR-10b-3p, hsa-miR-512-3p, hsa-miR-1279, hsa-miR-1238-3p, hsa-miR-199b-5p, hsa-miR-1185-1-3p, hsa-miR-642b-3p, hsa-miR-4734, hsa-miR-4725-5p, hsa-miR-497-5p, hsa-miR-3162-3p, hsa-miR-320a-3p, hsa-miR-1246, hsa-miR-4784, hsa-miR-556-3p, hsa-miR-139-3p, hsa-miR-5007-5p, hsa-miR-498-5p, hsa-miR-4284, hsa-miR-134-5p, hsa-miR-4667-3p, hsa-miR-378e, hsa-let-7d-5p,
hsa-miR-4758-3p, hsa-miR-1178-3p, hsa-miR-200a-5p, hsa-miR-378b, hsa-miR-3196, hsa-miR-663a, hsa-miR-337-3p, hsa-miR-5100, hsa-miR-4685-5p, hsa-miR-5696, hsa-miR-299-5p, hsa-miR-501-5p, hsa-miR-4651, hsa-miR-4652-3p, hsa-miR-655-3p, hsa-miR-340-5p, hsa-miR-3665, hsa-miR-708-5p, hsa-miR-4690-5p, hsa-miR-561-5p, hsa-miR-1281, hsa-miR-4707-3p, hsa-miR-4656, hsa-miR-4655-3p, hsa-miR-4327,
hsa-miR-548aj-5p, hsa-let-7g-5p, hsa-miR-513b-5p, hsa-miR-933, hsa-miR-613, hsa-miR-548ai, hsa-miR-4753-5p, hsa-miR-145-3p, hsa-miR-4306, hsa-miR-520d-3p, hsa-miR-564, hsa-miR-4787-3p, hsa-miR-4442, hsa-miR-500b-5p, hsa-miR-6515-5p, hsa-miR-659-3p, hsa-miR-5700, hsa-miR-151a-5p, hsa-miR-101-5p, hsa-miR-34b-5p, hsa-miR-33b-3p, hsa-miR-132-3p, hsa-miR-5195-5p, hsa-miR-373-5p, hsa-miR-4668-5p,
hsa-miR-4312, hsa-miR-96-5p, hsa-miR-4787-5p, hsa-miR-6125, hsa-miR-376a-2-5p, hsa-miR-557, hsa-miR-194-3p, hsa-miR-3620-3p, hsa-miR-4641, hsa-miR-30c-5p, hsa-miR-195-3p, hsa-miR-518c-5p, hsa-miR-361-3p, hsa-miR-210-3p, hsa-miR-4778-5p, hsa-miR-1825, hsa-miR-187-5p, hsa-miR-516a-5p, hsa-miR-548az-5p, hsa-miR-1202, hsa-miR-181a-5p, hsa-miR-186-5p, hsa-miR-126-5p, hsa-miR-4796-5p, hsa-miR-4632-5p,
hsa-miR-1290, hsa-miR-4667-5p, hsa-miR-374b-3p, hsa-miR-766-5p, hsa-miR-6124, hsa-miR-211-5p, hsa-miR-3911, hsa-miR-4316, hsa-miR-548c-3p, hsa-miR-3646, hsa-miR-34a-5p, hsa-miR-1268a, hsa-miR-490-5p, hsa-miR-766-3p, hsa-miR-1270, hsa-miR-365b-5p, hsa-miR-6511a-5p, hsa-miR-877-5p, hsa-miR-150-3p, hsa-miR-5003-5p, hsa-miR-4646-5p, hsa-miR-4697-3p, hsa-miR-1250-5p, hsa-miR-4315, hsa-miR-548y,
hsa-miR-548av-5p, hsa-miR-3922-3p, hsa-miR-765, hsa-miR-1914-3p, hsa-miR-27a-3p, hsa-miR-522-3p, hsa-miR-4767, hsa-miR-4649-3p, hsa-miR-4463, hsa-miR-3202, hsa-miR-6129, hsa-miR-3194-5p, hsa-miR-3187-5p, hsa-miR-3675-3p, hsa-miR-6088, hsa-miR-4497, hsa-miR-1321, hsa-miR-4755-3p, hsa-miR-93-5p, hsa-miR-30d-3p, hsa-miR-338-3p, hsa-miR-378a-3p, hsa-miR-4323, hsa-miR-4749-3p, hsa-miR-376b-5p,
hsa-miR-3122, hsa-miR-5191, hsa-miR-1249-3p, hsa-miR-539-5p, hsa-miR-4522, hsa-miR-3920, hsa-miR-450a-5p, hsa-miR-25-3p, hsa-miR-6509-3p, hsa-miR-525-5p, hsa-miR-4275, hsa-miR-3144-3p, hsa-miR-6086, hsa-miR-548d-3p, hsa-miR-30b-3p, hsa-miR-515-3p, hsa-miR-4738-3p, hsa-miR-4274, hsa-miR-6722-3p, hsa-miR-5681b, hsa-miR-4317, hsa-miR-582-5p, hsa-miR-6132, hsa-miR-1972, hsa-miR-548ag,
hsa-miR-4673, hsa-let-7e-5p, hsa-miR-221-3p, hsa-miR-516b-5p, hsa-miR-202-3p, hsa-miR-4446-3p, hsa-miR-1323, hsa-miR-6134, hsa-miR-513c-5p, hsa-miR-4478, hsa-miR-3654, hsa-miR-4666b, hsa-miR-4743-5p, hsa-miR-495-3p, hsa-miR-548ah-5p, hsa-miR-3907, hsa-miR-4732-5p, hsa-miR-4750-5p, hsa-miR-4785, hsa-miR-6089, hsa-miR-640, hsa-miR-10b-5p, hsa-miR-24-3p, hsa-miR-548q, hsa-miR-4721,
hsa-miR-5088-5p, hsa-miR-29c-5p, hsa-miR-4451, hsa-miR-371a-5p, hsa-miR-6083, hsa-miR-4788, hsa-miR-5190, hsa-miR-369-5p, hsa-miR-490-3p, hsa-miR-3188, hsa-miR-3149, hsa-miR-4429, hsa-miR-625-5p, hsa-miR-3659, hsa-miR-4746-3p, hsa-miR-4447, hsa-miR-125a-5p, hsa-miR-3161, hsa-miR-6513-3p, hsa-miR-1225-5p, hsa-miR-4458, hsa-miR-4647, hsa-miR-605-5p, hsa-miR-133a-3p, hsa-miR-130a-3p,
hsa-miR-4711-3p, hsa-miR-4653-3p, hsa-miR-1973, hsa-miR-23a-3p, hsa-miR-3158-5p, hsa-miR-3915, hsa-miR-650, hsa-miR-5194, hsa-miR-130a-5p, hsa-miR-664b-5p, hsa-miR-193b-5p, hsa-miR-4659a-3p, hsa-miR-543, hsa-miR-4251, hsa-miR-4468, hsa-miR-199a-3p, hsa-miR-320e, hsa-miR-378g, hsa-miR-3663-5p, hsa-miR-449b-5p, hsa-miR-204-5p, hsa-miR-4713-3p, hsa-miR-617, hsa-miR-3187-3p, hsa-miR-195-5p,
hsa-miR-3117-3p
